Curated Gene Ontology annotations of one organism
Evidence codes: ISS sequence or structural similarity

host cell cytoplasm (cellular component, GO:0030430)
- Q05794 (Genome polyprotein): located in, ISS

host cell cytoplasmic vesicle membrane (cellular component, GO:0044162)
- Q05794: located in, ISS

host cell membrane (cellular component, GO:0033644)
- Q05794: located in, ISS

host cell mitochondrial outer membrane (cellular component, GO:0044193)
- Q05794: located in, ISS

5'-3' RNA polymerase activity (molecular function, GO:0034062)
- Q05794: enables, ISS

ribonucleoside triphosphate phosphatase activity (molecular function, GO:0017111)
- Q05794: enables, ISS

Organism: Human hepatitis A virus Hu/Arizona/HAS-15/1979
